# CDK3 (cyclin dependent kinase 3)

Organism: Homo sapiens
Source: KEA3, NetworKIN library
Content: substrates predicted by NetworKIN

Predicted substrates (109):
ASPM ATF1 BRCA1 BRD4 BUB1 BUB1B CABLES1 CABLES2 CCNA2 CCND1 CCND2 CCND3 CCNE1 CCNE2 CCNH CCNK CCNT2 CDC20 CDC25A CDC25C CDC6 CDCA8 CDK13 CDK16 CDK5
CDK5R1 CDK7 CDKN1B CDKN1C CDT1 CENPE CEP55 CREBBP CUX1 DLGAP5 E2F1 E2F5 EP300 ESPL1 FEN1 FOSL1 GATA4 GTSE1 IRAK1 KIF11 KIF15 KIF20A KIF4A KIR3DL1 LIG3
LMNB1 MCM2 MCM4 MCM7 MED1 MED12 MED14 MED24 MEF2C MELK MKI67 MNAT1 MYBL2 MYC MYCN NCAPG NCAPG2 NCAPH NFATC2 NUSAP1 PBK PCLAF PIAS1 PKMYT1 PLK4
POLA1 POLR2A PRC1 RACGAP1 RAD51AP1 RAF1 RANBP2 RANBP3 RANGAP1 RB1 RBL1 RBL2 RPS2 RPS6KA3 RPS6KA4 SIRT1 SKP2 SPAG5 SRC STIP1 STK11 SUV39H1 TFDP1 TK1 TOP2A
TP53 TP73 TPX2 TRIM29 TTK WEE1 XPO1 ZBTB16 ZBTB17
